GO term: Atg12 activating enzyme activity
Species: Candida albicans SC5314
Database: Gene Ontology annotations
Description: Catalysis of the activation of the small ubiquitin-related modifier APG12, through the formation of an ATP-dependent high-energy thiolester bond.
Identifier: GO:0019778
Parent terms: is a ubiquitin-like modifier activating enzyme activity
Aspect: molecular function
Evidence codes: IBA biological aspect of ancestor

Genes annotated directly (1):
- APG7 (Apg7p): enables, IBA
